microRNA: mmu-miR-6947-5p
Species: Mus musculus
Database: DIANA-TarBase v9

Targets supported by HITS-CLIP (1):
Ilkap
